Organism: Homo sapiens
Source: Enrichr library Rare Diseases GeneRIF Gene Lists
Set type: genes associated with a disease
Resource: https://www.ncbi.nlm.nih.gov/gene/about-generif

Genes (192):
ABCB1 ABCC1 ABCC2 ABCC4 ABCG2 ACE ACKR1 ADH1B ADM AKT1 ALDH2 ANGPT1 ANGPT2 ANXA5 ASXL1 AURKB BCL2 BIRC5 BRCA1 BRCA2 C3 CALCA CAMP CASP3 CCR5
CD14 CD177 CDA CEACAM1 CEBPB CES2 CLPB CRP CSF3 CSF3R CTNNB1 CXCL12 CXCL8 CXCR2 CXCR4 CYBA CYP2C19 CYP2C8 CYP2C9 CYP2E1 CYP3A4 CYP3A5 DCK DCTD DPYD
EIF2AK3 ELANE ERBB2 ERCC1 ERCC2 ESM1 EXOC6B FAS FASLG FCGR1A FCGR2A FCGR3A FCGR3B FCN1 FCN2 FCN3 FLT1 G6PC3 GADD45A GADD45B GALNT14 GATA2 GFI1 GFI1B GINS1
GRK3 GSTA1 GSTM1 GSTM3 GSTP1 GSTT1 HAX1 HCLS1 HLA-B HLA-DQA1 HLA-DQB1 HLA-DRB1 HLA-G HMGB1 HNF1A HNF4A IFNG IL10 IL1A IL1B IL1RN IL2 IL2RA IL4 IL6
ITGB2 ITPA JAGN1 KRAS KRT19 LAMTOR2 LBP LEF1 MAPK14 MASP2 MBL2 MDM2 MET MGMT MIF MIR17HG MPO MTHFR MTR N4BP2L2 NOD2 NOX3 NPPB NQO1 NQO2
NR1I2 NR1I3 NRAS PARP1 PCNA PDCD1 PLAUR PRDM5 PROC PSMD3 PTX3 RAG1 RPS6KA1 RPS6KB1 RRM1 RUNX1 SBDS SEC61A1 SLC22A16 SLC37A4 SLC44A2 SLC45A2 SLC9A1 SLCO1B1 SLCO1B3
SLPI SOD2 SRP54 STAT3 STK4 STX11 TAFAZZIN TCIRG1 TDP1 TERT TET2 TGFB1 TLR4 TLR7 TLR8 TLR9 TNF TNFRSF11B TNFSF10 TNS3 TOP1 TP53 TPMT TREM1 TYMS
UGT1A UGT1A1 UGT1A7 UGT1A9 UMPS USB1 VCP VEGFA VPS13B VPS45 WAS WNT3A WT1 XPA XPO1 XRCC1 XRCC3

Gene set: Granulocytopenia
